Organism: Rattus norvegicus
Source: Gene Ontology annotations
Aspect: biological process
Evidence codes: IEA electronic annotation; IEP expression pattern; ISO sequence orthology; ISS sequence or structural similarity

Genes annotated directly (21):
- Adamts1 (ADAM metallopeptidase with thrombospondin type 1 motif, 1): involved in, IEP PMID:11108265
- Col2a1 (collagen type II alpha 1 chain): involved in, IEP PMID:22750004
- Csf1 (colony stimulating factor 1): involved in, IEP PMID:8304053
- Fgf23 (fibroblast growth factor 23): involved in, IEP PMID:20685823
- Fos (Fos proto-oncogene, AP-1 transcription factor subunit): involved in, IEP PMID:8603605
- Gja1 (gap junction protein, alpha 1): involved in, IEP PMID:11159864
- Hdac3 (histone deacetylase 3): involved in, IEP PMID:20097749
- Hdac4 (histone deacetylase 4): involved in, IEP PMID:20097749
- Hdac6 (histone deacetylase 6): involved in, IEP PMID:20097749
- Il18 (interleukin 18): involved in, IEP PMID:18165223
- Kat2b (lysine acetyltransferase 2B): involved in, IEP PMID:20870727
- Ltbp1 (latent transforming growth factor beta binding protein 1): involved in, IEP PMID:15880704
- Mef2c (myocyte enhancer factor 2C): involved in, ISS; ISO
- Phex (phosphate regulating endopeptidase X-linked): involved in, IEP PMID:21826652
- Prkaca (protein kinase cAMP-activated catalytic subunit alpha): acts upstream of or within, ISO
- Ptprv (protein tyrosine phosphatase, receptor type, V): involved in, IEP PMID:7527035; IEP PMID:8603605
- Runx2 (RUNX family transcription factor 2): involved in, IEP PMID:16610234; IEP PMID:26345541
- Slc34a1 (solute carrier family 34 member 1): involved in, IEP PMID:16767692
- Sost (sclerostin): involved in, IEA; ISO
- Sp7 (Sp7 transcription factor): involved in, IEP PMID:16610234
- Wnt10b (Wnt family member 10B): acts upstream of or within, ISO

GO term: cellular response to parathyroid hormone stimulus
Any process that results in a change in state or activity of a cell (in terms of movement, secretion, enzyme production, gene expression, etc.) as a result of a parathyroid hormone stimulus.
Identifier: GO:0071374
Parent terms: is a cellular response to hormone stimulus; is a response to parathyroid hormone
